Set: hsa-miR-3193
Species: Homo sapiens
Database: Harmonizome dataset TargetScan Predicted Nonconserved microRNA Targets
Link: http://www.targetscan.org/cgi-bin/targetscan/vert_70/targetscan.cgi?mirg=hsa-miR-3193
Set type: microRNA
Association: target gene-microRNA associations predicted using nonconserved miRNA seed sequences
Measurement: association by computational motif search

Genes (111):
MUS81, UBXN8, TCF21, CSN3, RPS23, KCNK10, EML4, PRRC1, HTRA4, ANKRD10, SPEN, ANKLE2, PEG10, AHRR, IFITM10, MAP1B, MAPK6, CFD, PAN3, TLDC2, ATP5PB, SURF6, KLHL31, ROCK2, QPCTL,
SLC6A6, RIPOR2, SFTPB, MED27, CALD1, FXYD3, ADAT1, UPK1B, DAPK2, SLC26A1, HAND1, AIPL1, RNF220, CTSB, PTCH2, ZNF69, EEF2KMT, BOK, ZBTB7B, KDM4B, VHLL, INSR, WNT8B, OLIG1, MED1,
NME4, CFAP65, SHOX2, ZNF664, SACK1E, OSM, SCN3B, KLK10, MGME1, SNTA1, B3GALT6, LY6K, LRCOL1, ZBED1, ATP11A, DENND1A, CREB3L3, WNT11, NACC1, DCLRE1C, JPH3, FLT1, INPP5F, TOMM40, PADI3,
PARP9, SLC2A4RG, SDK1, NINJ1, MYO3B, LEP, ZNF26, NKX2-3, CHM, UBIAD1, BTBD2, AFG1L, CSDC2, ZBTB47, RCN2, ST6GALNAC2, ARHGAP45, TYSND1, AP5B1, TMEM80, SETD3, HRH4, SLC16A14, AQP1, TSEN2,
SERF2, LETM1, CAMKK1, KANK2, STXBP4, CASP3, CDYL, CBFA2T3, ZNRF2, MICAL3, PTRHD1
